Organism: Schizosaccharomyces pombe
Source: Gene Ontology annotations
Aspect: biological process
Evidence codes: IBA biological aspect of ancestor; IDA direct assay; IMP mutant phenotype

Genes annotated directly (3):
- cca2 (ATP/CTP tRNA nucleotidyltransferase): involved in, IDA PMID:30528393
- cca1 (tRNA nucleotidyltransferase): involved in, IDA PMID:30528393
- trz2 (3'-tRNA-processing endonuclease Trz2): involved in, IMP PMID:23928301; IBA

GO term: mitochondrial tRNA 3'-end processing
The process in which the 3' end of a pre-tRNA molecule is converted to that of a mature tRNA in the mitochondrion.
Identifier: GO:1990180
Synonyms: tRNA 3' processing in mitochondria; tRNA 3' processing in mitochondrion; tRNA 3'-end processing in mitochondria
Parent terms: is a mitochondrial RNA 3'-end processing; is a tRNA 3'-end processing; is a mitochondrial tRNA processing
